Organism: Mus musculus
Source: miEAA, miRWalk GO mature

microRNAs (2):
mmu-miR-26b-5p, mmu-miR-24-3p

microRNA set: GO0032713 negative regulation of interleukin 4 production
